MP_HYPERACTIVITY
Mus musculus, MSigDB 2026.2.Mm, Mammalian Phenotype Ontology

general restlessness or excessive movement; more frequent movement from one place to another or having an increased state of activity

Exact source: MP:0001399

Members (1201):
1700010I14Rik, 2310039L15Rik, a, Aacs, Aadat, Aak1, Aatf, Abca2, Abcb11, Abcd2, Abcg1, Abhd11, Abhd12, Abhd6, Abhd8, Acadsb, Acat1, Ace, Acer1, Acot13, Acsf2, Actl6b, Actr8, Actrt3, Adad2,
Adam20, Adck2, Adck5, Adcy1, Adcy2, Adcy3, Adcyap1, Adcyap1r1, Adgrb2, Adgrl3, Adgrl4, Adgrv1, Adipor2, Adnp2, Adora1, Adprm, Adra2a, Afg1l, Afmid, Ago1, Agpat1, Agrp, Agt, Ajap1, Ak4,
Akr1d1, Akt1, Akt3, Aktip, Aldh1a3, Aldoc, Alg8, Alkal2, Amigo1, Angptl1, Ank3, Ankfn1, Ankrd45, Ankrd50, Anks1b, Ano2, Ano4, Ano8, Antkmt, Ap1g1, Ap1s2, Ap2a1, Ap2b1, Ap3b2, Ap3d1,
Ap3s2, Ap4e1, Apaf1, Aph1a, Apobec1, App, Appl1, Arap3, Arel1, Arhgap8, Arhgef10, Arhgef11, Arhgef33, Arid3c, Arid4b, Arih1, Arl6ip1, Arrdc3, Arsa, Arv1, Arvcf, Arx, Aspa, Atad2b, Atf2,
Atp1a3, Atp1b3, Atp2b3, Atp6v0b, Atp6v1b2, Atp6v1g2, Atp9a, Atrn, Atxn2, AU021092, AU040320, B230219D22Rik, B3galt2, B3gnt7, B4gat1, Bace1, Bach2, Basp1, Bbs4, Bcl11b, Bcl7a, Bcl7b, Bcl9, Bclaf1, Bdnf,
Bex6, Bloc1s6, Bmp4, Bola1, Borcs7, Braf, Brca1, Brinp1, Brip1, Btbd10, Btbd7, Btbd9, Btg2, Bzw1, Bzw2, C1ql3, C1qtnf1, C2cd3, C7, Cabp4, Cacna1b, Cacna1f, Cacna1g, Cacna2d2, Cacna2d3,
Cacna2d4, Cacng2, Cadps2, Calm1, Camk2a, Camk2b, Capn10, Capza2, Cars2, Caskin1, Cbarp, Cbl, Cbx4, Cbx5, Ccdc120, Ccdc124, Ccdc141, Ccdc148, Ccdc28a, Ccdc28b, Ccdc7a, Ccdc92, Cchcr1, Cckar, Cckbr,
Ccl26, Ccnd2, Ccny, Ccr6, Ccsap, Cd276, Cdc37, Cdc37l1, Cdh11, Cdh13, Cdh18, Cdh2, Cdh20, Cdh23, Cdip1, Cdk17, Cdk2ap2, Cdk4, Cdk5r1, Cdk9, Cdkl5, Celf4, Cenpo, Cers1, Cers6,
Ces1d, Ces1g, Ces5a, Cfap69, Chd3, Chd7, Chn1, Chrd, Chrdl1, Chrm1, Chrm4, Chrna2, Chrna4, Chrnb2, Chrnb3, Chtf18, Cic, Ciz1, Clasp1, Clcn3, Cldn11, Cldn12, Clec3a, Clic5, Clk2,
Clock, Clptm1l, Clrn2, Clstn2, Cmah, Cnih2, Cnot10, Cnot3, Cnot6l, Cnr1, Cntnap2, Cog4, Col18a1, Colec12, Comt, Cops7a, Coro1a, Cpe, Cplx2, Cracd, Creb3, Crebbp, Crebrf, Crem, Cry1,
Cryba4, Cryzl1, Csmd1, Csnk1g1, Csnk1g2, Csnk2a2, Cstb, Ctdsp1, Cttnbp2, Cul3, Cxcl2, Cxcl5, Cxxc4, Cyb5d1, Cyfip2, Cyp4v3, Cystm1, Dapk3, Dbn1, Dcaf10, Dcaf11, Dcaf5, Ddb1, Ddc, Ddr1,
Defb1, Dennd6a, Dgat1, Dgkb, Dgke, Dgkh, Dhx37, Dipk1c, Disc1, Dkk3, Dlgap1, Dlgap2, Dlgap4, Dll1, Dmbx1, Dmwd, Dnaaf4, Dnah2, Dnaja1, Dnajb5, Dnajb9, Dnajc28, Dnase1l2, Dnmbp, Dpf1,
Dpyd, Drd1, Drd3, Drd4, Dsc3, Dscaml1, Dtnbp1, Dtx3l, Dusp15, Dusp18, Dusp29, Dync1li2, Dzank1, Dzip1l, E130114P18Rik, Ecpas, Eef1b2, Efna2, Efna5, Efr3b, Egfem1, Egfl8, Ehmt2, Eid2, Eif1b,
Eif2s2, Eif4a2, Eif4ebp3, Eif4g2, Eif4h, Elfn1, Elfn2, Elmod1, Elmod3, Elp4, Elp6, Emilin3, En1, En2, Ensa, Epb41l1, Epg5, Epha3, Ephb2, Eps15l1, Erap1, Erbb4, Erich3, Esr1, Esrp1,
Esrra, Etv4, Evi5l, Ewsr1, Exoc6, Fabp7, Fam120a, Fam120c, Fam171a2, Fam8a1, Fastk, Fbn2, Fbxo11, Fbxo30, Fbxo41, Fdxacb1, Fez1, Fezf2, Fgf14, Fgf3, Fgf9, Flnc, Fmc1, Fmo3, Fmr1,
Fndc4, Fndc9, Folh1, Fos, Fosb, Foxd2, Foxe3, Foxi1, Foxo1, Foxp1, Frmd3, Frmd4b, Frmd5, Frrs1l, Fscb, Fscn1, Fto, Ftsj1, Fxr2, Fyco1, Fzd2, Gabbr1, Gabbr2, Gabra2, Gabra3,
Gabra5, Gabrb3, Gabrg2, Gad2, Gal3st1, Galnt12, Garem1, Garem2, Garre1, Gde1, Gfi1, Ggt1, Ghrhr, Git1, Glra1, Glycam1, Gm5447, Gm5547, Gm614, Gm94, Gmppa, Gnal, Gnao1, Gnas, Gnasas1,
Gnb1, Gnb2, Gnb4, Gng8, Gnl1, Gnpat, Gpat3, Gpc1, Gpd1l, Gpr135, Gpr137, Gpr153, Gpr173, Gpr21, Gpr22, Gpr50, Gpr61, Gpr83, Gpr88, Gprasp2, Gpx6, Gramd2b, Gria1, Gria2, Gria4,
Grid2, Grik1, Grik3, Grin1, Grin2b, Grin2d, Grk6, Grm2, Grm6, Grm7, Grpr, Grxcr1, Gsg1l, Gsk3a, Gspt1, Gstm1, Gtf2ird1, Gtpbp2, Gulo, H1f10, Hcar1, Hcrt, Hdac4, Hddc2, Hdgfl3,
Hfe, Hgsnat, Hip1, Hirip3, Hivep2, Hmbs, Hmcn1, Hmg20a, Hmx2, Hmx3, Hoga1, Hook3, Hpca, Hps5, Hps6, Hpse2, Hrh1, Hrh2, Hsd17b11, Hspb8, Hspb9, Htr1a, Htr1b, Htr2a, Htr2c,
Htr6, Htt, Id1, Idh3b, Ier5l, Ifit2, Ifnar1, Igf2bp1, Iglon5, Igsf11, Igsf9b, Il17ra, Il1rl2, Il33, Il6, Ilk, Impa1, Ing2, Inhbb, Ino80c, Insyn2b, Iqch, Iqsec2, Irf3, Itprid2,
Itsn2, Iws1, Jade3, Jak3, Jakmip2, Jkamp, Jpt1, Kalrn, Kansl1, Kbtbd7, Kcna6, Kcnab2, Kcnb1, Kcnb2, Kcnc3, Kcnd3, Kcne1, Kcnf1, Kcng2, Kcnh1, Kcnh3, Kcnip3, Kcnj3, Kcnj6, Kcnmb4,
Kcnq1, Kcnq3, Kcnt1, Kctd1, Kctd13, Kctd9, Kdm3a, Keg1, Khdrbs3, Kif13a, Kif1b, Kif26b, Kif2a, Kif3c, Kifc1, Klf14, Klf7, Klhdc10, Klhdc7a, Klhl17, Kmt2d, Kptn, Kri1, Krt80, Krtap9-3,
Krtcap2, Kyat1, L2hgdh, Lamtor4, Lclat1, Lcorl, Ldaf1, Ldlr, Lemd3, Lgals8, Lgi4, Liat1, Limk1, Lipe, Lmo1, Lmo4, Lmtk3, Lmx1a, Lnpk, Loxl4, Lpar5, Lpar6, Lpcat1, Lpgat1, Lrit3,
Lrrc3, Lrrc4, Lrrc41, Lrrc4b, Lrrc7, Lrrk2, Lrrtm1, Lrrtm2, Lsamp, Lsm1, Lsm12, Ly6d, Macrod2, Mafb, Maob, Map6, Map7d1, Mapk15, Mapk3, Mapt, Marchf6, Marco, Mark4, Masp1, Mast3,
Mc2r, Mcam, Mchr1, Mcidas, Mcoln3, Mecp2, Meis1, Meis3, Mep1b, Mepce, Mettl5, Mex3b, Mfsd2a, Mgat1, Mgll, Miat, Mical3, Mid1, Mid1ip1, Miga1, Miga2, Milr1, Mir128-2, Mir34a, Mllt3,
Mmp16, Mon1a, Mov10, Mplkip, Mpzl3, Mrnip, Mrpl3, Mrps22, Msl3, Mto1, Mtpap, Mxra8, Mybpc1, Myct1, Myl4, Mylip, Mynn, Myo3a, Myo5a, Myo6, Myo7a, Mysm1, Myt1l, Naa16, Naa25,
Nab2, Napb, Nat8l, Nav1, Nav2, Ncald, Ncoa1, Ncoa2, Ndfip2, Ndrg4, Ndufs5, Ndufv1, Negr1, Neil2, Neurod1, Neurod2, Nexmif, Nhlrc1, Nin, Nlgn2, Nlgn3, Nmral1, Nobox, Nol4, Nos1ap,
Nox3, Npas3, Npas4, Npc1, Npcd, Npepps, Npff, Npffr2, Nptn, Npy1r, Npy6r, Nr1d1, Nr4a2, Nr4a3, Nrg1, Nrsn1, Nrxn2, Nsf, Nsg2, Nsmf, Nsun2, Ntrk2, Ntsr1, Nup153, Nup37,
Nwd2, Nyap1, Oca2, Ogfod3, Ogn, Olig1, Ophn1, Oprd1, Oprm1, Or10p1, Or51e1, Orc6, Osbp, Otc, Otog, Otogl, Otud6a, Oxtr, Pabir2, Pak5, Pank4, Paox, Pard3b, Pate4, Pax5,
Pax6, Pbsn, Pcdh10, Pcdh15, Pcdh18, Pcdh9, Pcdhb10, Pcgf1, Pcgf3, Pcif1, Pcsk5, Pcyox1l, Pde11a, Pde1a, Pde1b, Pde4b, Pde4c, Pde4dip, Pde6b, Pdxp, Pdzd8, Pepd, Per1, Pgbd5, Phf11c,
Phf14, Phf8, Phip, Piezo2, Pign, Pip4k2c, Pip4p1, Pitpnc1, Pitx3, Pjvk, Pkd2l2, Pkia, Pla2g2d, Plb1, Plbd2, Plcb1, Plcb4, Plekha3, Plin2, Plin5, Plxna4, Plxnc1, Pnck, Pnisr, Pnpla6,
Pnpla7, Polr2l, Pomc, Pou4f3, Pparg, Ppargc1a, Ppfia3, Ppil6, Ppm1f, Ppp1r1b, Ppp1r26, Ppp1r9b, Ppp2r2b, Ppp4r2, Prdm14, Prdm8, Prim1, Prkar2b, Prl3d1, Prmt8, Prom2, Prpf40a, Prpf6, Prrc2c, Prrt2,
Prss3b, Psap, Psmc6, Ptchd1, Ptms, Ptp4a3, Ptprf, Ptprg, Ptprk, Ptpru, Pwwp3a, Pxdn, Rab11fip3, Rab11fip4, Rab31, Rab3gap2, Rab4a, Rab5b, Rab6b, Rac1, Rad18, Rad23b, Rai1, Ralgapa1, Rap1gap2,
Rap2b, Rasgef1a, Rasgrf1, Rbck1, Rbfox3, Rbm4b, Relch, Rell1, Rer1, Rev3l, Rfxap, Rgs4, Rgs8, Rhobtb2, Rhpn1, Rimklb, Riok3, Rnf10, Rnf112, Rnf123, Rnf148, Rnf166, Rnf19a, Rnf20, Rnf208,
Rnf214, Rnf220, Rnpepl1, Rogdi, Romo1, Rpe65, Rrs1, Rsbn1l, Rsph9, Rtl4, Rtp4, Rubie, Rundc3a, Rundc3b, Rxylt1, Ryr3, S100a6, Sacm1l, Safb2, Sall3, Samd11, Samt4, Sap18, Satb1, Saxo1,
Sbf1, Sbspon, Scamp5, Scand1, Scg3, Scg5, Scn1a, Scn2a, Sctr, Sdk1, Sec14l1, Sec61b, Sec61g, Selenop, Sema6c, Serpina3i, Serpinb13, Serpinb2, Setd3, Setd6, Sf3b3, Sgip1, Sgsm3, Sh3kbp1, Sh3rf2,
Sh3yl1, Shank2, Shank3, Shisa4, Shisa7, Shisa9, Shisal2a, Shtn1, Sigmar1, Sik2, Sipa1l1, Sirt2, Ska2, Slain2, Slbp, Slc12a2, Slc12a6, Slc13a5, Slc17a8, Slc18a3, Slc1a1, Slc1a3, Slc22a3, Slc24a3, Slc25a12,
Slc25a18, Slc25a44, Slc26a10, Slc26a11, Slc2a1, Slc35b4, Slc38a8, Slc44a1, Slc45a2, Slc4a10, Slc5a5, Slc5a9, Slc6a1, Slc6a3, Slc6a4, Slc6a5, Slc6a8, Slc9a6, Slitrk2, Slitrk6, Slk, Smarca2, Smarcad1, Smc3, Smg9,
Smurf1, Snai2, Snap25, Snap91, Snph, Snrnp27, Snx18, Snx22, Snx25, Sobp, Son, Sorcs2, Sox14, Sox21, Sp4, Sp5, Spag11a, Spag4, Specc1l, Spin1, Sprr1a, Spryd3, Sptbn4, Src, Srgap3,
Srp72, Srr, Srsf5, Srsf9, Ssbp2, St3gal5, St7, Stau2, Steap2, Steap3, Stim2, Stk35, Stmn2, Ston2, Strbp, Strn3, Stx16, Stx1a, Stx6, Stxbp1, Stxbp5l, Sugp1, Sulf2, Svbp, Syn3,
Syncrip, Syngap1, Synm, Syp, Syt4, Taar1, Tacr1, Taf1c, Taf2, Tafa1, Tafa3, Tafa5, Tagln2, Tanc2, Taok1, Tardbp, Tars3, Tas2r103, Tasor2, Tat, Tbc1d30, Tbr1, Tbx10, Tcf4, Tchh,
Tdrd3, Tecpr2, Tent4a, Tfpi2, Tgfb1, Th, Thoc2, Thra, Thrb, Thsd7a, Timm22, Tm7sf2, Tmco6, Tmem125, Tmem129, Tmem132b, Tmem151b, Tmem176a, Tmem184b, Tmem201, Tmem203, Tmem216, Tmem240, Tmem33, Tmem35a,
Tmem60, Tmem63b, Tmem86a, Tmod2, Tmprss12, Tmub1, Tnc, Tnik, Tom1l2, Tomm40, Tomt, Topors, Tor1a, Tph2, Tppp, Tpte, Trdmt1, Trib2, Trim3, Trim46, Trim7, Trip13, Trp53bp2, Trpm3, Try10,
Tsc1, Tsc2, Tspan5, Tspan7, Tspyl2, Tspyl4, Ttll10, Ttll7, Tuba1a, Tuba8, Tubal3, Tubb2a, Tubb2b, Tube1, Tubg1, Tubgcp4, Txndc11, Txndc5, Ubap2, Ube2a, Ube2c, Ube2j2, Ube2n, Ube3a, Ubl7,
Uchl1, Ugt2a1, Uhrf2, Unc5c, Unc5cl, Unc79, Upf3b, Ush1c, Ush1g, Usp2, Usp42, Vdr, Vgf, Vim, Vkorc1l1, Vldlr, Vrk3, Vsig4, Vti1a, Washc4, Wbp1l, Wbp2, Wdr3, Wdr36, Wdr41,
Wdr45, Wdr47, Wdr6, Wfs1, Whrn, Wnk2, Wsb2, Wscd2, Yeats2, Ypel3, Ywhaz, Zbtb16, Zbtb20, Zbtb4, Zbtb43, Zbtb5, Zc3h7a, Zdhhc17, Zdhhc23, Zdhhc3, Zdhhc7, Zeb1, Zfand3, Zfhx2, Zfp142,
Zfp174, Zfp202, Zfp281, Zfp282, Zfp334, Zfp407, Zfp42, Zfp422, Zfp512, Zfp512b, Zfp521, Zfp536, Zfp60, Zfp612, Zfp629, Zfp641, Zfp804a, Zfyve26, Zfyve27, Zhx3, Zic2, Zpld1, Zscan10, Zswim6, Zwint,
Zzef1
